# protein targeting to vacuole

Organism: Dictyostelium discoideum
Source: Gene Ontology annotations
Aspect: biological process
Evidence codes: IBA biological aspect of ancestor; IEA electronic annotation; ISS sequence or structural similarity

The process of directing proteins towards the vacuole, usually using signals contained within the protein.

Genes annotated directly (7):
- ap3d1 (adaptor-related protein complex 3, delta 1 subunit): involved in, IBA
- mon1 (DUF254 family protein): involved in, IEA
- vps15 (VPS15 family protein kinase): acts upstream of or within, ISS | involved in, IBA
- vps37 (Modifier of rudimentary family protein): involved in, IBA
- vps41 (7-fold repeat in clathrin and VPS proteins repeat-containing protein): involved in, IEA
- vps46 (SNF7 family protein): acts upstream of or within, ISS
- vps8 (RING zinc finger-containing protein): involved in, IEA

Further genes annotated to more specific terms (1):
- DDB_G0284133 (hypothetical protein)

Identifier: GO:0006623
Synonyms: protein vacuolar targeting; protein-vacuolar targeting; protein-vacuole targeting; vacuolar protein sorting
Parent terms: is a protein targeting; is a intracellular protein transport; is a vacuolar transport; is a protein localization to vacuole; is a establishment of protein localization to vacuole
Child terms with annotated genes: protein targeting to vacuole involved in autophagy (1)
